# inferior colliculus development

Organism: Macaca mulatta
Source: Gene Ontology annotations
Aspect: biological process
Evidence codes: IEA electronic annotation

The process whose specific outcome is the progression of the inferior colliculus over time, from its formation to the mature structure. The inferior colliculus (IC) (Latin, lower hill) is the principal midbrain nucleus of the auditory pathway and receives input from several more peripheral brainstem nuclei in the auditory pathway, as well as inputs from the auditory cortex. The inferior colliculus has three subdivisions: the central nucleus (CIC), a dorsal cortex (DCIC) by which it is surrounded, and an external cortex (ICX) which is located laterally.

Genes annotated directly (1):
- FOXB1 (forkhead box B1): involved in, IEA

Identifier: GO:0061379
Parent terms: is a animal gross anatomical part developmental process; part of corpora quadrigemina development
